microRNA set: P02749 Leucine biosynthesis
Species: Homo sapiens
Database: miEAA, miRWalk Pathways mature

microRNAs (8):
hsa-miR-21-5p, hsa-miR-155-5p, hsa-let-7a-5p, hsa-miR-484, hsa-miR-32-5p, hsa-miR-769-5p, hsa-miR-615-3p, hsa-let-7b-5p
